Organism: Homo sapiens
Source: Probes & Drugs

Targets (4):
- GPBAR1 (G protein-coupled bile acid receptor 1): cellular pActivity 5.33
- LMNA (lamin A/C): biochemical pActivity 6.1
- NT5E (5'-nucleotidase ecto): biochemical pActivity 4.36
- SKA: biochemical pActivity 5.73

Compound: Betulonic acid
